PMC10114496-mmc3.xlsx-DAXX WT Vs SIM Vs control-Unnamed 13 SIM2
Homo sapiens, Enrichr library Rummagene transcription factors

Study: PMC10114496
Set type: gene sets mined from supplementary tables of open-access papers
Resource: https://rummagene.com/

Genes (263):
ACAA1, ACBD3, ACLY, ACTG1, ADNP, AGRN, ALDOA, ALYREF, ANXA1, ANXA2, ANXA2P2, AP3B1, APEX1, ARRB2, ASF1B, ATOX1, ATP5PD, ATP5PO, ATRX, AURKA, AZGP1, BAG2, BAZ1B, BOLA2, BOLA2B,
BRD2, BUB3, C1QBP, CALM3, CAND1, CAP1, CAPG, CAPZB, CBR1, CBX1, CBX3, CBX5, CCAR2, CCT6A, CD44, CDYL2, CHAF1A, CHAF1B, CHD1, CHD4, CHERP, CLIC4, COPA, COPB1, COPB2,
COPS5, COPS6, CORO7, COX17, CPNE3, CSE1L, CSN2, CSNK2B, CSRP1, CUL4A, DAXX, DDX21, DDX3X, DDX41, DDX5, DHX15, DHX9, DKC1, DLG1, DNMT1, DSC1, DSG1, EEF1B2, EEF1D, EEF1G,
EEF2, EIF3A, EIF3B, EIF3C, EIF3CL, EIF3D, EIF3E, EIF3F, EIF3G, EIF3H, EIF3I, EIF3K, EIF3L, EIF3M, ELOB, ELOC, ERH, FABP5, FABP5P3, FAS, FGF2, FLNA, FLNB, FMR1, FUBP3,
FUS, FXR1, G3BP1, G3BP2, GANAB, GPC1, GPC5, GPX1, GRN, GTF2I, HADHA, HADHB, HDAC2, HMGB1, HMGN2, HNRNPD, HNRNPK, HNRNPR, HNRNPU, HSD17B10, HSPA9, HSPB1, HUWE1, ICAM5, IDE,
ILF2, ILF3, IPO5, IPO7, KLK7, KPNB1, KPRP, LAMA3, LAMA5, LAMB1, LAMC1, LIN7C, LMO7, LOXL2, LPP, LRIF1, LSM12, MAP4, MATR3, MCM2, MCM4, MCM6, MCM7, MFAP1, MYL6,
NASP, NID1, NKTR, NOLC1, NONO, NOSIP, NPM1, NPM3, NUFIP2, OGA, PARK7, PCBP1, PCBP2, PDCD6, PDIA3, PGK1, PHF6, PHGDH, PIP, PLIN3, POGZ, POLR3A, POLR3B, POLR3C, POLR3D,
POLR3E, PPIA, PPIB, PPIF, PPM1G, PPP1CB, PPP2R1A, PPP6R1, PRDX1, PRDX2, PRDX3, PRDX5, PRDX6, PRMT1, PRPF19, PSMD1, PSMD2, PSMD3, PSMD5, PSMD7, PTH, PUF60, RAN, RASA1, RB1,
RBBP7, RBKS, RBM14, RBM14-RBM4, RBM17, RBM25, RCC2, RGS11, RNPS1, RPAP3, RPN1, RTRAF, SAFB, SAP18, SBSN, SDC1, SDC4, SDHA, SEPTIN7, SEPTIN9, SET, SETSIP, SF3A1, SF3A2, SF3A3,
SF3B1, SF3B2, SF3B3, SF3B5, SFPQ, SKIC8, SLIRP, SMC3, SNRPA, SNRPD1, SNRPD2, SNRPD3, SPAG9, SRP14, SRRM2, SRRT, SYK, TFG, TFRC, TGM3, THOC3, TMA7, TMA7B, TNPO1, TOP1,
TRAF3IP2, TRIM24, TRIM28, TUSC1, U2SURP, UBA1, UBQLN2, UBTF, UHRF1, USP9X, XPO1, XRCC5, XRCC6
